hormone binding
Xenopus tropicalis, Gene Ontology annotations

Binding to an hormone, a naturally occurring substance secreted by specialized cells that affect the metabolism or behavior of cells possessing functional receptors for the hormone. Hormones may be produced by the same, or different, cell as express the receptor.

Identifier: GO:0042562
Parent terms: is a binding
Child terms with annotated genes: androgen binding (3); peptide hormone binding (18); epidermal growth factor binding (1); epinephrine binding (5); thyroid hormone binding (4); steroid hormone binding (1)
Aspect: molecular function
Evidence codes: IBA biological aspect of ancestor

Genes annotated directly (1):
- lrp4 (LDL receptor related protein 4): enables, IBA

Further genes annotated to more specific terms (32):
adcyap1r1 adra2a adra2b adra2c adrb1 ar crhbp crhr1 crhr1.2 crym egfr gcgr gipr glp1r glp2r LOC100487239 LOC100492409 LOC100493940 mc3r npr2 npr3 nr3c2 pth1r pth2r sctr
shbg slc39a9 slc40a1 thra thrb ttr vipr1
